cardiac muscle contraction
Homo sapiens, Harmonizome dataset GO Biological Process Annotations 2025

Muscle contraction of cardiac muscle tissue. (Gene Ontology, GO_0060048)

Link: http://amigo.geneontology.org/amigo/term/GO:0060048
Set type: biological process
Association: gene-biological process associations from curated gene annotations
Measurement: association by literature curation

Genes (35):
- TCAP (titin-cap)
- ATP1B1 (ATPase Na+/K+ transporting subunit beta 1)
- TPM1 (tropomyosin 1)
- CASQ2 (calsequestrin 2)
- SCN4B (sodium voltage-gated channel beta subunit 4)
- CAMK2D (calcium/calmodulin dependent protein kinase II delta)
- DMD (dystrophin)
- MYH6 (myosin heavy chain 6)
- MYBPC3 (myosin binding protein C3)
- MYL4 (myosin light chain 4)
- SCN3B (sodium voltage-gated channel beta subunit 3)
- RYR2 (ryanodine receptor 2)
- KCNE1 (potassium voltage-gated channel subfamily E regulatory subunit 1)
- TNNI3 (troponin I3, cardiac type)
- TTR (transthyretin)
- MYLK2 (myosin light chain kinase 2)
- PIK3CA (phosphatidylinositol-4,5-bisphosphate 3-kinase catalytic subunit alpha)
- SCN1B (sodium voltage-gated channel beta subunit 1)
- TNNI2 (troponin I2, fast skeletal type)
- KCNE5 (potassium voltage-gated channel subfamily E regulatory subunit 5)
- TNNT2 (troponin T2, cardiac type)
- KCNH2 (potassium voltage-gated channel subfamily H member 2)
- CSRP3 (cysteine and glycine rich protein 3)
- MYH7 (myosin heavy chain 7)
- SLC8A1 (solute carrier family 8 member A1)
- GAA (alpha glucosidase)
- GSN (gelsolin)
- SCN2B (sodium voltage-gated channel beta subunit 2)
- MYL3 (myosin light chain 3)
- GRK2 (G protein-coupled receptor kinase 2)
- SCN5A (sodium voltage-gated channel alpha subunit 5)
- TNNI1 (troponin I1, slow skeletal type)
- KCNQ1 (potassium voltage-gated channel subfamily Q member 1)
- MYL2 (myosin light chain 2)
- ATP1A2 (ATPase Na+/K+ transporting subunit alpha 2)
